DMRT2 (doublesex and mab-3 related transcription factor 2)
Homo sapiens, ChEA3 tissue library, skin

Content: genes co-expressed with the factor in samples of this tissue

Co-expressed genes (300):
PAX9 PCDHAC2 RP11-250H24.2 EYA4 KCNQ1 SPDEF CPD SLITRK6 LAMC2 GCLC BPIFA2 PLS1 TGFA KRT19 E2F6P3 TOP1 ARB2BP B3GNT5 RASSF6 NKX2-1 LA16C-13E4.3 DSG2 AC013268.3 DOK7 CDH26
SEL1L3 FAM120A ITGA3 TAF15 PTP4A1 NKX2-8 GALNT3 MCL1 ERRFI1 EDARADD PMEPA1 ITGA6 AC098826.5 VEGFA SEMA4B SLC4A7 MTAP THEMIS3P IGKV1OR-3 RP11-49I11.3 PHEX FOXA1 FAR1 MICAL2 CMTM4
ATP2A2 MYH16 SCD ST6GALNAC1 VAV2 DMRTA2 JPH1 BPIFA1 UHRF2 GPR153 PRSS37 AP2B1 WWTR1 XPOT MET TAS2R6P TNFRSF21 CAMSAP2 UPP1 PLXNA2 FOXR2 ATP5MC1P6 IL13RA2 BNIP3P4 RNF128
CEACAM6 RNF145 ENTPD3 E2F7 MARK1 LRRC8C SEMA3C JAG1 EYA2 MCIDAS PCDHB6 EGFR RP11-666O2.4 CAPRIN2 MOCOS RP11-488L18.4 AQP7 EPHA2 TPD52 MYO5C LRATD2 NET1 CTD-2649C14.1 EPCAM YWHAG
AREG BMAL2 UNGP3 VENTXP3 UCHL5 YAP1 LINC03040 LAMB3 SEMA3B NLRP3P1 LDLR AP1S3 FP325317.1 TRIM25 CDC50B AC005077.14 TUBB8P1 PROSER2 SLC25A36 XPR1 SYBU PAGE2 USP43 SLC25A24P2 CELSR1
CLDN12 SLC38A1 AKR1C2 URB1 FAM91A1 VENTXP5 KCNN4 RBBP8 SPATA19 CORO2A RPS6KA1 ETS1 KLF7 RP11-59D5__B.3 NPAS2 CH17-296N19.1 ERMP1 PRSS33 FUBP3 RAD51AP2 TNFRSF10A AC104532.2 SYTL5 AC012512.1 FOXA2
ZBTB45P2 TRPV4 PKP2 PPP4R4 MYH13 HNRNPUL2 TP63 RP11-702C7.1 MAP2K1 HBE1 ASXL2 OR7E22P MAGEA4 PCDHB17P AQP7P1 COL19A1 RP11-666O2.5 SLC26A2 AHCTF1 OR2C3 GPR39 AMIGO2 RP11-236F9.2 PDCD11 MST1R
ZP3RP CLMN CD96 TCEA1 FAM3C ADAM17 HNRNPA2B1 CHST1 PCDHAC1 MAP3K9 ITGA2 AVPR2 ANKRD18A FAM27E3 BAIAP2L1 FERMT1 FLNB SOX5 TBL1Y NDRG1 RP11-454P7.1 CSAG2 FMNL2 NAA11 PPP3R1
GPAT3 RHOF PPFIBP1 VILL PES1P1 IER3 CT45A5 RP11-460N11.2 DMRT3 MYO5BP2 CYCSP6 AC093162.5 ACTR2 CEMIP2 VWA8 SPOCK3 TSPAN1 HSPA5 SLC6A10P ACSL3 PHACTR2P1 OR51B4 DDIT4 PTPN11 ESPNP
TMPRSS5 IL1RAP GPD2 CLDN7 ADAM9 RP11-392E22.5 DENND6A AL022345.7 MELTF RPS6KA3 PTBP3 RP11-574E24.3 TMEM61 AC112229.1 C22orf23 MGAT2P2 C10orf62 RP11-456N14.6 CDCP1 CERS6 UBE2K TAB3 ITGB3 PDS5A SOHLH2
RP11-498E11.2 SLC25A47P1 MEOX2 RP11-299H22.3 LRRC8A WI2-88277B6.1 TMPRSS4 HBEGF NAA50 LHX1 P2RY2 ITGB4 F3 CTC-281F24.5 TSLP RP11-697E23.1 RC3H2 ZNF355P H2AP DIAPH1 SDHC PABPC4 MAGEA11 HES1 MAPK6
RP11-392E22.9 AL121578.5 DMRTA1 NBPF5P STX1A CRYBB3 ACACA COL9A3 SPX ZNF727 KLK4 GPX3 RP11-381O7.3 PCDH20 TUBGCP3 IGF1R AC005336.4 IL33R MAGEA2 PCDHA7 IL18R1 ZNF664 BHLHE40 EHF PHLDA1
